# NARS2

Organism: Homo sapiens
Source: Enrichr library BioPlex 2017
Set type: proteins that physically interact with the named protein or belong to its complex
Resource: http://bioplex.hms.harvard.edu/

Genes (19):
BPNT1 CHRM3 OXLD1 YBEY RAB8B NDUFS7 PDK4 OTC HSPD1 SLC25A41 CLEC2D ACSM5 LAMP3 FOXRED1 TRNT1 NIT1 GATC CD70 TMEM70
